# negative regulation of smooth muscle cell chemotaxis

Organism: Mus musculus
Source: Gene Ontology annotations
Aspect: biological process
Evidence codes: IEA electronic annotation; ISO sequence orthology

Any process that stops, prevents, or reduces the frequency, rate, or extent of smooth muscle cell chemotaxis.

Genes annotated directly (5):
- Aif1 (allograft inflammatory factor 1): involved in, IEA; ISO
- Coro1b (coronin, actin binding protein 1B): involved in, ISO; IEA
- Gstp1 (glutathione S-transferase, pi 1): involved in, ISO
- Gstp2 (glutathione S-transferase, pi 2): involved in, ISO
- Slit2 (slit guidance ligand 2): involved in, IEA; ISO

Identifier: GO:0071672
Synonyms: down regulation of smooth muscle cell chemotaxis; down-regulation of smooth muscle cell chemotaxis; downregulation of smooth muscle cell chemotaxis
Parent terms: is a negative regulation of smooth muscle cell migration; is a negative regulation of chemotaxis; is a regulation of smooth muscle cell chemotaxis
Regulates: negatively regulates smooth muscle cell chemotaxis
